# HP_BULL_S_EYE_MACULOPATHY

Organism: Homo sapiens
Source: MSigDB 2026.2.Hs, Human Phenotype Ontology

Bull's eye maculopathy. Progressive maculopathy characterized by concentric regions of hyper- and hypopigmentation, with an initial foveal sparing and whose appearance is said to resemble the central target of a dart board. [https://orcid.org/0000-0001-8727-6592, PMID:31704701]

Members (15):
VPS13B, TMCO1, MAK, CRLS1, HARS1, PROM1, TLCD3B, MFSD8, RPGRIP1, CLN3, UBAP1L, RAX2, ABCA4, RP2, IMPDH1

Exact source: HP:0011504
